# Phase 3 - rapid repolarisation

Organism: Rattus norvegicus
Source: Reactome, Enrichment Map gene sets
Note: members projected from human orthologs

Genes (8):
- Akap9 (A-kinase anchoring protein 9)
- Kcnh2 (potassium voltage-gated channel subfamily H member 2)
- Kcne5 (potassium voltage-gated channel subfamily E regulatory subunit 5)
- Kcne4 (potassium voltage-gated channel subfamily E regulatory subunit 4)
- Kcna5 (potassium voltage-gated channel subfamily A member 5)
- Kcnq1 (potassium voltage-gated channel subfamily Q member 1)
- Kcne3 (potassium voltage-gated channel subfamily E regulatory subunit 3)
- Kcne2 (potassium voltage-gated channel subfamily E regulatory subunit 2)

Identifier: 10186413
